GO term: central nervous system projection neuron axonogenesis
Species: Bos taurus
Database: Gene Ontology annotations
Description: Generation of a long process of a CNS neuron, that carries efferent (outgoing) action potentials from the cell body towards target cells in a different central nervous system region.
Identifier: GO:0021952
Parent terms: is a central nervous system neuron axonogenesis
Child terms with annotated genes: corpus callosum morphogenesis (2); corticospinal tract morphogenesis (1); anterior commissure morphogenesis (1)
Aspect: biological process
Evidence codes: IBA biological aspect of ancestor

Genes annotated directly (2):
- SPTBN4 (spectrin beta, non-erythrocytic 4): involved in, IBA
- KIFBP (kinesin family binding protein): involved in, IBA

Further genes annotated to more specific terms (4):
C5H12orf57, EPHA4, NFIB, PAFAH1B1
